SLC25A28
Homo sapiens, miEAA, NPInter mature

microRNAs (25):
hsa-miR-218-1-3p, hsa-miR-2909, hsa-miR-154-3p, hsa-miR-2278, hsa-miR-4306, hsa-miR-18b-3p, hsa-miR-520f-3p, hsa-miR-18a-3p, hsa-miR-132-3p, hsa-miR-518e-3p, hsa-miR-142-3p, hsa-miR-518d-3p, hsa-miR-556-3p, hsa-miR-522-3p, hsa-miR-212-3p, hsa-miR-519a-3p, hsa-miR-642a-5p, hsa-miR-520c-3p, hsa-miR-519c-3p, hsa-miR-523-3p, hsa-miR-526a-5p, hsa-miR-519b-3p, hsa-miR-558, hsa-miR-518f-3p, hsa-miR-185-3p
